Organism: Saccharomyces cerevisiae S288C
Source: Gene Ontology annotations
Aspect: molecular function
Evidence codes: IBA biological aspect of ancestor; IDA direct assay; IEA electronic annotation

Genes annotated directly (2):
- APN1 (DNA-(apurinic or apyrimidinic site) lyase APN1): enables, IDA PMID:16024777
- APN2 (DNA-(apurinic or apyrimidinic site) lyase APN2): enables, IDA PMID:11238902; IEA; IBA

GO term: double-stranded DNA 3'-5' DNA exonuclease activity
Catalysis of the sequential cleavage of mononucleotides from a free 3' terminus of a double-stranded DNA molecule.
Identifier: GO:0008311
Synonyms: double-stranded DNA 3'-5' exodeoxyribonuclease activity
Parent terms: is a 3'-5'-DNA exonuclease activity; is a double-stranded DNA exodeoxyribonuclease activity
